GO term: L-isoleucine transmembrane transporter activity
Species: Homo sapiens
Database: Gene Ontology annotations
Description: Enables the transfer of L-isoleucine from one side of a membrane to the other. L-isoleucine is (2R*,3R*)-2-amino-3-methylpentanoic acid.
Identifier: GO:0015188
Parent terms: is a neutral L-amino acid transmembrane transporter activity; is a L-amino acid transmembrane transporter activity; is a branched-chain amino acid transmembrane transporter activity
Aspect: molecular function
Evidence codes: IDA direct assay; IEA electronic annotation; ISS sequence or structural similarity

Genes annotated directly (3):
- SLC6A20 (solute carrier family 6 member 20): enables, ISS (has target start location external side of plasma membrane; has target end location cytoplasmic side of plasma membrane; part of L-isoleucine import across plasma membrane) PMID:16234310
- SLC43A2 (solute carrier family 43 member 2): enables, IDA PMID:15659399
- SLC43A1 (solute carrier family 43 member 1): enables, IDA PMID:12930836; ISS; IEA
